GO term: dihydrofolate reductase activity
Species: Xenopus tropicalis
Database: Gene Ontology annotations
Description: Catalysis of the reaction: 5,6,7,8-tetrahydrofolate + NADP+ = 7,8-dihydrofolate + NADPH + H+.
Identifier: GO:0004146
Synonyms: dihydrofolate reduction
Parent terms: is a oxidoreductase activity, acting on the CH-NH group of donors, NAD or NADP as acceptor
Aspect: molecular function
Evidence codes: IBA biological aspect of ancestor; IEA electronic annotation

Genes annotated directly (2):
- LOC100486206: enables, IEA
- dhfr (dihydrofolate reductase): enables, IEA; IBA
